Organism: Bos taurus
Source: Gene Ontology annotations
Aspect: molecular function
Evidence codes: IBA biological aspect of ancestor; IEA electronic annotation; ISS sequence or structural similarity

Genes annotated directly (2):
- AK3: enables, IEA; ISS; IBA
- AK4: enables, IEA

GO term: nucleoside triphosphate adenylate kinase activity
Catalysis of the reaction: nucleoside triphosphate + AMP = nucleoside diphosphate + ADP.
Identifier: GO:0046899
Synonyms: nucleoside triphosphate-adenosine monophosphate transphosphorylase activity; nucleoside-triphosphate-adenylate kinase activity
Parent terms: is a phosphotransferase activity, phosphate group as acceptor; is a nucleobase-containing compound kinase activity
